Organism: Mus musculus
Source: MSigDB 2026.2.Mm, Mammalian Phenotype Ontology

Members (5):
- Esr2 (estrogen receptor 2 (beta))
- Fmr1 (fragile X messenger ribonucleoprotein 1)
- Ptx3 (pentraxin related gene)
- Zp2 (zona pellucida glycoprotein 2)
- Zp3 (zona pellucida glycoprotein 3)

Set: MP_ABNORMAL_CUMULUS_OOPHORUS_MORPHOLOGY
atypical formation of or inability to produce a mass of epithelial granulosa cells around the oocyte in the maturing Graafian follicle; the cumulus oophorus begins to expand dramatically when cumulus cells are induced to synthesize hyaluronic acid which aggregates in a viscous intercellular matrix
Exact source: MP:0009372
